hereditary spastic paraplegia 45
Xenopus tropicalis, Alliance of Genome Resources disease annotations

A hereditary spastic paraplegia that has material basis in mutation in the NT5C2 gene on chromosome 10q24.

Identifier: DOID:0110797
Synonyms: autosomal recessive spastic paraplegia 45; autosomal recessive spastic paraplegia type 45; autosomal recessive spastic paraplegia type 65; SPG45; SPG65
Parent terms: is a autosomal recessive disease; is a hereditary spastic paraplegia
Evidence codes: IEA electronic annotation

Associated genes (1):
- nt5c2 (5'-nucleotidase, cytosolic II): implicated via orthology, IEA based on NT5C2 (Hsa)
